microRNA set: synapse organization
Species: Mus musculus
Database: miEAA, miRPathDB GO Biological process mature

microRNAs (4):
mmu-miR-1949, mmu-miR-208a-3p, mmu-miR-208b-3p, mmu-miR-499-5p
